# 12829800-IntrinsicList

Organism: Homo sapiens
Source: Harmonizome dataset GeneSigDB Published Gene Signatures
Set type: PubMedID
Association: gene-PubMedID associations by PubMedID of publication reporting gene signature
Measurement: association by data aggregation

Genes (471):
H1-2 MCCC2 WNT5A COMMD4 SDHA TRPS1 LRBA FOXC1 PRKACB NPNT BST2 MYH9 PDGFRA ATOX1 TBPL1 GALNT3 BMERB1 S100A1 MLLT11 WHAMM SLC16A2 GSTM3 HSPB8 PRAME SLC44A2
PIR NRBF2 FLNB ADRM1 KCTD15 REPS2 MTMR6 GSTA4 IGFBP2 KRT17 LOX MYO5B GNS PLAT ANG NRG1 ASAH1 MMP14 DGUOK BTG3 NRBP1 ATP5IF1 LAD1 LMO7 MAST4
GSE1 ATP6V0B FMOD MTURN CHGB PCSK7 MPND RPL10 LPCAT2 RPS23 ERI3 NDP THAP11 LAMA5 ACTG2 AS3MT CCNE1 HEXIM1 CENPN NQO1 APH1B HSD17B4 RABEP1 MAP2K4 LIG3
FLT1 RAB11FIP5 ANXA9 FABP7 AGXT PPP2CB MGST1 PDCD4 EBNA1BP2 COQ8A COL6A3 PEBP1 KDELR2 PLOD2 JMJD4 ACSL1 SGCE SAT1 MT1X PREP S100A10 GSTP1 EPB41 UBA1 CLIP4
PIEZO1 C11ORF48 KLHL42 KCNK1 GALNT10 LAPTM4B PTPRK FBP1 SDC2 SORBS2 FZD7 CAPN12 ANP32E DUSP16 PSMB10 IGFBP5 POSTN APOD MUC1 CNTD1 ZNF75D XBP1 GPI C4A PDK3
DDB1 RGS5 REEP5 FGFR4 FZD8 ADAM9 GYG1 HOXB6 FOXA1 KIT DUSP4 COX6C FJX1 UNG HMGCS2 SLC20A1 MGRN1 CAMK2N1 GATA3 NUMA1 BMP4 HSPBP1 KDM4B ZFP36L2 H1-0
KRT13 CNN3 ALCAM PNPLA4 STX7 MBOAT2 ITPRIPL2 CX3CL1 NAT1 KRT5 SCRN1 MRTFB NUDT15 CYB5A ACAD11 CXCL1 MAFG DHRS7B ACER3 MFGE8 ACSS2 SQLE MED13L CKMT1A SENP3
FAM110A ID4 S100P CLP1 HCFC1R1 SLC5A6 AKR1C1 DIP2B TMEM65 STOM GRIA2 ACADSB SLPI ST3GAL4 GASK1B FMO5 SH3YL1 SPG7 NLRP2 SCUBE2 FZD1 POLR3E CYFIP2 POLR2F LXN
CBR1 PLOD1 PTK7 ACTC1 IGLL1 QDPR SHC2 TFPI2 UTP20 RB1CC1 POLR3H RFC3 PEMT PPP6C PBX1 GARS1 ENPP5 ARFRP1 GTF2H2 RSF1 ACADVL CDK6 LIPH SLC40A1 TMSB10
ATP6V1G1 EPHX2 KDSR STT3A SEC16A MSX2 AP2S1 ERBB2 YBX3 H2BC21 ARPC5 PLK2 AMFR IPPK VCL SCNN1A TCEAL1 CP CD59 EIF4G3 CA2 POLR2C IFI6 DXO STAT6
MEAF6 SLC49A3 GDPD3 PTPRN2 SMARCE1 AGTR1 FAM222B PAM CIB2 TAP1 CEACAM6 SLC11A2 CFB FLOT2 TUSC3 CNIH4 GSTT1 B3GNT5 MTSS1 ENTPD6 USO1 BTN3A3 SHROOM3 MCM3 GABRP
FKBP11 CACYBP CD47 ASF1A MED24 MPHOSPH6 STK38 ODF2 ABLIM1 PLAAT4 ECHDC2 SNED1 PLXNB1 ANXA7 CCND1 ATOSA TMEM268 JADE2 TFF3 VGLL1 ITPRID2 ACOX2 ANXA8L1 RAB14 NPY1R
CTPS1 ATP5MC1 TLE3 PTPRM ACSF2 RAB9A NME4 RALGPS1 MGST2 SEMA3C MMP15 FADD FECH CDH1 CRAT TCF12 STEAP2 IGBP1 MB ADSL FOXA3 PON3 ZFX APBB2 STX5
S100A11 TGFBR3 RALGPS2 VAV3 PPM1H ELF3 IFRD1 RERG ARHGAP35 MYOF ATP6V1B1 ABCD3 APPL2 PIP5K1A LPGAT1 SIAH2 FXYD3 CYP2A6 BEX2 DIDO1 CISD1 PRDX4 PLSCR1 LGALS9 NDUFAF8
GSTM4 F2R LTF LMAN2L PCSK1 GLDC CDKN2D CRABP1 CDC42EP4 SMAD4 RGL2 C18ORF21 TNC C14orf132 HSF2 ETFA CHI3L2 DSC2 CA11 PPP1R15A KAT6A TP53BP2 GSTM2 TRIM29 SNX13
CITED2 CFAP69 EFNB2 CDC123 RANBP6 C19orf53 ALDH3A2 BMI1 ZNF532 ADRA2A TCEA3 NT5DC2 GRIA1 MST1 STARD3 ARL2BP ZIM2 LRRFIP1 CTSH CRABP2 AQP3 SERINC1 PLAAT3 TM9SF2 PRSS23
TTYH3 CYBRD1 CDC42BPA SVEP1 UBE2QL1 TWF1 CUL1 GNPNAT1 YPEL3 PPIF CLN5 INPP4B ACBD4 ZNF236 HAPSTR1 COLEC12 MX1 ANKRD27 KDELR3 CDH3 FZD6 CPA3 C1orf198 RAB31 AKR7A2
GLUD1 IRS1 DNPH1 PNKD ITGB1BP1 SLC7A6OS SLC3A2 STK24 PTMS EPOR OS9 LARP6 ITM2C GGH RAPGEF3 GRB7 SMDT1 CALU SLC39A6 PAPSS2 MIIP ESR1 TCN1 PITPNA SLC9A7
SERPINH1 MKNK2 RPL27A TFAP2B CCK PIK3R1 EXT2 SLC4A3 SELENBP1 ECE1 CCL18 DEGS1 BLVRA HOXB5 BCAM RACK1 SIGMAR1 COPA BEX3 F11R CANX

Study: PMID:12829800
Link: http://genesigdb.org/genesigdb/signaturedetail.jsp?signatureId=12829800-IntrinsicList
